Organism: Canis lupus familiaris
Source: Gene Ontology annotations
Aspect: molecular function
Evidence codes: IBA biological aspect of ancestor; IEA electronic annotation

Genes annotated directly (4):
- DBH (dopamine beta-hydroxylase): enables, IEA
- MOXD1 (monooxygenase DBH like 1): enables, IEA; IBA
- MOXD2 (monooxygenase DBH like 2): enables, IEA; IBA
- PAM (peptidylglycine alpha-amidating monooxygenase): enables, IEA

GO term: oxidoreductase activity, acting on paired donors, with incorporation or reduction of molecular oxygen, reduced ascorbate as one donor, and incorporation of one atom of oxygen
Catalysis of an oxidation-reduction (redox) reaction in which hydrogen or electrons are transferred from reduced ascorbate and one other donor, and one atom of oxygen is incorporated into one donor.
Identifier: GO:0016715
Parent terms: is a monooxygenase activity; is a oxidoreductase activity, acting on paired donors, with incorporation or reduction of molecular oxygen
Child terms with annotated genes: dopamine beta-monooxygenase activity (3); peptidylglycine monooxygenase activity (1)
